Relations of Homo sapiens SFTPB in curated interaction databases, through Pathway Commons

SFTPB interacts with CTSH (HPRD) [PMID 14766755]; MEOX2 (BioGRID) [PMID 32296183].